Hypopigmentation-Immunodeficiency Disease
Homo sapiens, Harmonizome dataset DisGeNET Gene-Disease Associations

Link: https://www.disgenet.org/browser/0/1/0/C0398794
Set type: disease
Association: gene-disease associations curated from genetic association studies
Measurement: genetic association by data aggregation from genome-wide association and other genetic association studies

Genes (14):
AP3B1 DNAJC21 FCGR3A FCGR3B FGL1 HPS1 MLPH MYO5A NCR3 ORAI1 RAB27A RAB27B SBF2 VPS39
